# SOX3 (SRY-box transcription factor 3)

Organism: Homo sapiens
Source: ChEA3 tissue library, brain
Content: genes co-expressed with the factor in samples of this tissue

Co-expressed genes (300):
CTB-63M22.1, IGDCC3, RPS2, RPS13, AC016739.2, RPL10A, RPL11, RPL36, RANBP1, ZNF90, RPS21, HES5, RPL13, AC090498.1, RPL35, RPS16, RPSA, NACA, RP11-864N7.2, RPL17, RPL22, RPL12, RP11-621K7.1, RPL7A, AC006386.1,
AC012005.1, RPS25, CENPV, RPL32, RPS17, RPL28, IRX3, AC010970.2, RPS26, SNRPF, RPL38, HNRNPM, FBL, RP11-452G18.2, RPL27, RPLP0P2, RPLP2, RPL18, RPS6, ANP32B, TMA7, FAU, RPL23, SNRPD1, RPL37A,
IGF2BP1, RPL24, RPL35A, NOP53, RPS20, AC018738.2, RPS12, STAB1, RPL17-C18orf32, RPS23, RP11-36C20.1, DTX4, RPS8, LSM4, TSPAN18, RPS10, RPS29, RPS24, RPL19, FAM110A, CTD-2287O16.1, RPL6, LRRC75A, RP1-107N3.2, RP11-213L8.1,
RP11-338I24.1, RPL23A, AC010184.1, RP11-344N17.15, RP11-1113L8.7, RP13-34L8.8, CH17-60O17.1, TAAR7P, POLR2LP1, RP11-539E17.3, CHEK2P5, CTD-2008P7.7, AC017019.1, RPS15, TRBV22OR9-2, MRPS35P2, RPL7AP13, RPL35AP12, PRR20FP, RFPL4AP7, RP11-366N18.5, RP11-160C18.4, RP11-552E4.4, AC005042.1, AC006499.9,
AC008622.1, AC010518.2, AC011380.1, AC012363.1, AC016734.1, AC022210.1, AC026449.1, AC055866.1, AC063956.1, AC063956.2, AC069499.1, AC073130.2, AC098784.1, AC104581.1, AC105009.1, AL135842.1, AL138751.1, AL158839.1, AL162426.1, AL356135.1, AP001888.1, CH17-184J24.5, CR759815.1, CR847794.1, CT476828.15,
CT476828.7, CT476828.8, GU182339.12, GU182339.6, GU182343.5, GU182347.12, GU182352.6, GU182354.3, GU182354.5, GU182358.3, IGHD1-1, IGHD1-14, IGHD1-20, IGHD1-26, IGHD1-7, IGHD1OR15-1A, IGHD1OR15-1B, IGHD2-15, IGHD2-2, IGHD2-21, IGHD2-8, IGHD3-16, IGHD3-22, IGHD3-3, IGHD3-9,
IGHD4-11, IGHD4-17, IGHD4-23, IGHD4-4, IGHD4OR15-4A, IGHD4OR15-4B, IGHD5-12, IGHD5-18, IGHD5-24, IGHD5-5, IGHD5OR15-5A, IGHD5OR15-5B, IGHD6-13, IGHD6-19, IGHD6-25, IGHD6-6, IGHD7-27, IGHVIII-22-2, MICG, NMTRS-TGA3-1, RP1-66C13.2, RP11-145M9.2, RP11-157B13.10, RP11-324E6.8, RP11-467N20.8,
RP4-655C5.7, RP6-166C19.18, RP6-166C19.23, TEX28P1, TEX28P2, TRBD1, TRDD1, TRDD2, TRDD3, USP9YP24, VN1R105P, WI2-1043J20.1, XXBAC-BCX105G6.11, ZNF736P12Y, GU182353.5, GU182355.5, IGHD2OR15-2A, IGHD2OR15-2B, IGHJ1P, IGLV3-30, GU182360.3, RP11-395E19.5, RP11-1437A8.2, ELOCP12, ELOCP6,
KRT18P53, RP11-586K12.7, AL049872.1, IGKV2-36, AC018902.1, TSPY16P, AP000350.8, RP11-564H18.1, AC015818.6, RP11-651H2.1, AC007322.5, REXO1L9P, CH17-184J24.3, CH17-184J24.4, CH17-220P3.1, CH17-220P3.2, CH17-220P3.3, RP11-453N3.7, RP5-1021I20.7, TRBJ2-1, TSPY18P, TSPY19P, CTD-3216D2.4, MTND1P1, RP11-468N14.3,
ELOCP35, TSPY21P, RP11-467N20.11, IGLJ4, DEFB110, RP11-434J24.3, IGHVII-67-1, AC009121.1, RP11-163I18.2, RP6-166C19.17, RP6-166C19.20, IGHVIII-26-1, IGHV1-14, RP11-147B8.3, MTCYBP8, IGHV3-65, IGLVV-66, IGHVIII-67-3, ZYXP1, AC010518.3, AC078974.2, RP11-790L1.3, LL22NC03-102D1.16, HSFY7P, HSFY8P,
RP11-373F14.1, IGKV2-4, LCE3B, MTND2P3, RP11-56L13.6, RP5-1014O16.9, IGHJ2P, CT47A6, RP5-1004I9.2, RP11-736K12.1, RP11-443C10.3, MTND3P20, IGHVII-65-1, RP11-390C19.1, RP11-726G23.6, SPRR2C, RP11-429G17.2, RP11-776A13.4, IGKV3D-31, IGHV1OR16-2, KRTAP9-10P, RP4-655L22.5, RP1-249C1.1, RP11-27G13.5, RP11-417P24.1,
IGHV1-68, RP11-413N13.1, RP5-824H1.1, ZNF736P4Y, AC010655.1, CDY2B, IGKV2D-36, PTP4A1P5, LL22NC03-84E4.13, RP11-726G23.3, PLCE1P1, RP1-300I2.3, RP13-77O11.12, CTD-2526L21.2, HSFY6P, RP11-324E6.4, IGLV3-17, RP11-303G3.10, CTHRC1P1, IGHJ3P, ELOCP13, RP11-432M8.4, RP11-373F14.2, RP11-408E5.8, MTND3P24
